Organism: Homo sapiens
Source: Harmonizome dataset CTD Gene-Chemical Interactions
Set type: chemical
Association: gene-chemical associations by manual literature curation
Measurement: association by literature curation

Genes (7):
- GATA4 (GATA binding protein 4)
- GDF15 (growth differentiation factor 15)
- IFNG (interferon gamma)
- IL1B (interleukin 1 beta)
- MAPK1 (mitogen-activated protein kinase 1)
- MAPK3 (mitogen-activated protein kinase 3)
- TNF (tumor necrosis factor)

Gene list: latrunculin B
A macrolide consisting of a 14-membered bicyclic lactone attached to the rare 2-thiazolidinone moiety. It is obtained from the Red Sea sponge Latrunculia magnifica. (Chemical Entities of Biological Interest Ontology, CHEBI_49703)
Link: http://ctdbase.org/detail.go?type=chem&acc=C037068
